alpha-ketoglutarate transmembrane transporter activity
Macaca mulatta, Gene Ontology annotations

Enables the transfer of alpha-ketoglutarate from one side of a membrane to the other. Alpha-ketoglutarate (or oxoglutarate) is a compound with important roles in carbohydrate and amino acid metabolism, especially in transamination reactions and as a component of the TCA cycle.

Identifier: GO:0015139
Synonyms: 2-oxoglutarate transporter activity
Parent terms: is a dicarboxylic acid transmembrane transporter activity
Child terms with annotated genes: oxoglutarate:malate antiporter activity (1)
Aspect: molecular function
Evidence codes: IBA biological aspect of ancestor; IEA electronic annotation

Genes annotated directly (1):
- SLC13A2 (solute carrier family 13 member 2): enables, IBA; IEA

Genes annotated directly: enables, IEA (5):
SLC13A3 SLC25A11 SLC22A7 SLC25A21 SLC22A6
